Compounds and their targets, Probes & Drugs
Organism: Homo sapiens
Each line gives the genes, then the name.

S1PR1 (agonist; biochemical pActivity 11.05) -> RP-001
S1PR1 (agonist; biochemical pActivity 5.7) -> ST-2191
S1PR1 (agonist; biochemical pActivity 6.0); S1PR3 (agonist; biochemical pActivity 5.5) -> IMMH001
S1PR1 (agonist; biochemical pActivity 7.7); S1PR5 (agonist; biochemical pActivity 7.2) -> GSK-2018682
S1PR1 (agonist; biochemical pActivity 8.01) -> icanbelimod
S1PR1 (agonist; drug target) -> mocravimod
S1PR1 (antagonist; biochemical pActivity 7.11; cellular pActivity 7.74) -> W146
S1PR1 (biased agonist; biochemical pActivity 7.1) -> SAR247799
S1PR1 (biased agonist; biochemical pActivity 8.68) -> BMS-986104 derivative 24
S1PR1 (biased agonist; biochemical pActivity 8.68) -> BMS-986104 derivative 12
S1PR1 (biochemical pActivity 10.14) -> etrasimod
S1PR1 (biochemical pActivity 4.14); NR1H4 (cellular pActivity 4.79) -> WAY-307249
S1PR1 (biochemical pActivity 4.48); S1PR3 (agonist, allosteric modulator; biochemical pActivity 8.5; cellular pActivity 6.98) -> CYM 5541
S1PR1 (biochemical pActivity 4.48); S1PR3 (cellular pActivity 6.47) -> ML249 Analog
S1PR1 (biochemical pActivity 4.65); S1PR3 (cellular pActivity 6.02) -> ML249 Analog
S1PR1 (biochemical pActivity 5.33); S1PR3 (cellular pActivity 6.27) -> ML249 Analog
S1PR1 (biochemical pActivity 5.49; cellular pActivity 5.5); S1PR3 (biochemical pActivity 5.89; cellular pActivity 5.89) -> US9187437, 24
S1PR1 (biochemical pActivity 6.07); S1PR3 (cellular pActivity 6.49) -> ML249 Analog
S1PR1 (biochemical pActivity 6.09); S1PR5 (biochemical pActivity 6.14); S1PR4 (cellular pActivity 6.69) -> PD119148
S1PR1 (biochemical pActivity 6.41; cellular pActivity 6.42) -> JCXGHZCWAHCYGY-UHFFFAOYSA-N
S1PR1 (biochemical pActivity 6.46; cellular pActivity 6.46) -> US9181182, 40
S1PR1 (biochemical pActivity 6.4; cellular pActivity 6.39) -> ZNFTXQFGUIKQQE-UHFFFAOYSA-N
S1PR1 (biochemical pActivity 6.6); S1PR5 (biochemical pActivity 8.1; cellular pActivity 8.1) -> US9670220, 76
S1PR1 (biochemical pActivity 6.82; cellular pActivity 6.82) -> US9187437, 8
S1PR1 (biochemical pActivity 7.12) -> US9522888, 695
S1PR1 (biochemical pActivity 7.24; cellular pActivity 7.24); S1PR3 (biochemical pActivity 6.42; cellular pActivity 6.42) -> US9707205, 40
S1PR1 (biochemical pActivity 7.26) -> US9522888, 575
S1PR1 (biochemical pActivity 7.33; cellular pActivity 7.33) -> AKP-11
S1PR1 (biochemical pActivity 7.44; cellular pActivity 7.44) -> MHHFJYABEVJNEG-UHFFFAOYSA-N
S1PR1 (biochemical pActivity 7.4; cellular pActivity 7.4); S1PR5 (biochemical pActivity 8.7; cellular pActivity 8.7) -> US10179791, Compound 296
S1PR1 (biochemical pActivity 7.5); S1PR3 (biochemical pActivity 6.1; cellular pActivity 6.1); S1PR5 (biochemical pActivity 8.4; cellular pActivity 8.4) -> US9670220, 77
S1PR1 (biochemical pActivity 7.74; cellular pActivity 7.75) -> PD229278
S1PR1 (biochemical pActivity 7.96; cellular pActivity 7.96) -> PD243471
S1PR1 (biochemical pActivity 8.17) -> PD242406
S1PR1 (biochemical pActivity 9.19) -> PD085805
S1PR1 (biochemical pActivity 9.6; cellular pActivity 9.14) -> US9216972, 61
S1PR1 (cellular pActivity 5.21); S1PR3 (cellular pActivity 5.46) -> PD119152
S1PR1 (cellular pActivity 5.44) -> W140 HBr
S1PR1 (cellular pActivity 5.72); S1PR2 (cellular pActivity 5.48) -> PD181244
S1PR1 (cellular pActivity 5.93); S1PR5 (cellular pActivity 8.05) -> PD242530
